Organism: Rattus norvegicus
Source: Rat Genome Database disease ontology annotations
Evidence codes: ISO sequence orthology

Genes annotated directly (1):
- Neurog1 (neurogenin 1): ISO from OMIM; ISO from ClinVar PMID:25741868

Disease: CRANIAL DYSINNERVATION DISORDER, CONGENITAL, WITH ABSENT CORNEAL REFLEX AND DEVELOPMENTAL DELAY
This disease is an autosomal recessive disorder characterized by abnormal development of the proximal cranial sensory ganglia and nerves, mainly CN V (trigeminal nerve) and CN VIII (vestibulocochlear nerve). Affected individuals present at birth or in early infancy with corneal opacities due to absent blinking. Most patients also have sensorineural deafness associated with hypoplastic or malformed cochlea and hypoplasia or agenesis of CN VIII. Developmental delay with poor speech and autistic behavior are also present.
Identifier: DOID:9008019
Synonyms: CCDDRD
Parent terms: is a corneal disease; is a cranial nerve disease; is a Developmental Disabilities
